Organism: Homo sapiens
Source: Human Phenotype Ontology gene annotations

Genes with this phenotype in their diseases (28):
- ALG12 (ALG12 alpha-1,6-mannosyltransferase): ALG12-congenital disorder of glycosylation (OMIM:607143)
- BMPR1B (bone morphogenetic protein receptor type 1B): Acromesomelic dysplasia, Grebe type (ORPHA:2098, frequent)
- CEP120 (centrosomal protein 120): short-rib thoracic dysplasia 13 with or without polydactyly (OMIM:616300, 1/2)
- DLK1 (delta like non-canonical Notch ligand 1): Kagami-Ogata syndrome due to paternal uniparental disomy of chromosome 14 (ORPHA:96334, occasional)
- DONSON (DNA replication fork stabilization factor DONSON): microcephaly-micromelia syndrome (OMIM:251230)
- EIF4A3 (eukaryotic translation initiation factor 4A3): Richieri Costa-Pereira syndrome (ORPHA:3102, frequent); Richieri Costa-Pereira syndrome (OMIM:268305)
- FLNB (filamin B): Atelosteogenesis type III (ORPHA:56305, occasional)
- GDF5 (growth differentiation factor 5): acromesomelic dysplasia 2A (OMIM:200700); acromesomelic dysplasia, Hunter-Thompson type (OMIM:201250); Acromesomelic dysplasia, Grebe type (ORPHA:2098, frequent)
- GeneID:105804841: hypoplastic or aplastic tibia with polydactyly (OMIM:188740)
- GLI3 (GLI family zinc finger 3): Isolated tibial hemimelia (ORPHA:93322, occasional)
- GPC6 (glypican 6): autosomal recessive omodysplasia (OMIM:258315)
- IHH (Indian hedgehog signaling molecule): acrocapitofemoral dysplasia (OMIM:607778)
- INTU (inturned planar cell polarity protein): short-rib thoracic dysplasia 20 with polydactyly (OMIM:617925, 2/2)
- LAMA5 (laminin subunit alpha 5): bent bone dysplasia syndrome 2 (OMIM:620076, 3/3)
- LIFR (LIF receptor subunit alpha): Stüve-Wiedemann syndrome 1 (OMIM:601559)
- LMBR1 (limb development membrane protein 1): acheiropody (OMIM:200500, very frequent); Syndactyly type 4 (ORPHA:93405, frequent)
- MEG3 (maternally expressed 3): Kagami-Ogata syndrome due to paternal uniparental disomy of chromosome 14 (ORPHA:96334, occasional)
- NEK1 (NIMA related kinase 1): Orofaciodigital syndrome type 2 (ORPHA:2751, occasional)
- RTL1 (retrotransposon Gag like 1): Kagami-Ogata syndrome due to paternal uniparental disomy of chromosome 14 (ORPHA:96334, occasional)
- SHH (sonic hedgehog signaling molecule): Syndactyly type 4 (ORPHA:93405, frequent)
- SHOX (SHOX homeobox): Leri-Weill dyschondrosteosis (OMIM:127300); Léri-Weill dyschondrosteosis (ORPHA:240, very frequent); Langer mesomelic dysplasia (OMIM:249700)
- SLC13A1 (solute carrier family 13 member 1): hyposulfatemia with skeletal dysplasia (OMIM:621654, 1/1)
- SLC31A1 (solute carrier family 31 member 1): neurodegeneration and seizures due to copper transport defect (OMIM:620306, 1/1)
- SLC35A2 (solute carrier family 35 member A2): SLC35A2-CDG (ORPHA:356961, very rare)
- SMOC1 (SPARC related modular calcium binding 1): Microphthalmia with limb anomalies (ORPHA:1106, frequent)
- TBC1D32 (TBC1 domain family member 32): orofaciodigital syndrome IX (OMIM:258865)
- TCTN3 (tectonic family member 3): orofaciodigital syndrome IV (OMIM:258860)
- ZSWIM6 (zinc finger SWIM-type containing 6): acromelic frontonasal dysostosis (OMIM:603671, 3/4)

Further genes annotated to more specific terms (1):
- HYLS1 (HYLS1 centriolar and ciliogenesis associated)

Phenotype: Short tibia
Underdevelopment (reduced size) of the tibia.
Identifier: HP:0005736
Synonyms: Hypoplasia of the tibia; Hypoplastic tibia; Short shinbone; Short skankbone; Short tibiae; Shortening of the shankbone
Parent terms: is a Short long bone; is a Aplasia/Hypoplasia of the tibia
Child terms with annotated genes: Disproportionate shortening of the tibia (1); Proximal tibial hypoplasia (1)
